collateral sprouting in absence of injury
Xenopus laevis, Gene Ontology annotations

The process in which outgrowths develop from the axons of intact undamaged neurons.

Identifier: GO:0048669
Parent terms: is a collateral sprouting
Aspect: biological process
Evidence codes: ISS sequence or structural similarity

Genes annotated directly (1):
- app.L (amyloid beta precursor protein L homeolog): acts upstream of or within, ISS
